Organism: Rattus norvegicus
Source: Rat Genome Database disease ontology annotations
Evidence codes: ISO sequence orthology

Genes annotated directly (3):
- Szt2 (SZT2 subunit of KICSTOR complex): ISO from OMIM; ISO from ClinVar PMID:16199547
- Tert (telomerase reverse transcriptase): ISO from ClinVar PMID:17296728
- Ep300 (EP300 lysine acetyltransferase): ISO from ClinVar PMID:28492532

Disease: developmental and epileptic encephalopathy 18
A developmental and epileptic encephalopathy characterized by absence of developmental milestones, dysmorphic facial features, refractory seizures, and thick corpus callosum and persistent cavum septum pellucidum on brain imaging and that has material basis in homozygous or compound heterozygous mutation in the SZT2 gene on chromosome 1p34.
Identifier: DOID:0080413
Synonyms: DEE18; early infantile epileptic encephalopathy 18; EIEE18; SZT2-RELATED CONDITION; SZT2-RELATED DISORDERS
Parent terms: is a early infantile epileptic encephalopathy; is a autosomal recessive disease; is a developmental and epileptic encephalopathy
